Phenotype: decreased susceptibility to Adenoviridae infection
Species: Mus musculus
Database: Mouse Genome Informatics, Mammalian Phenotype annotations of single-gene genotypes
Description: decrease in the likelihood that an organism will develop ill effects from infection with an Adenoviridae virus or from components of or toxins produced by a Adenoviridae virus
Identifier: MP:0020932
Synonyms: resistance to Adenoviridae viral infection
Parent terms: is a decreased susceptibility to viral infection; is a abnormal susceptibility to Adenoviridae infection

Genes whose perturbation gives this phenotype (1):
- Clec4g (C-type lectin domain family 4, member g): Clec4g<tm1.1Fhe>/Clec4g<tm1.1Fhe> PMID:23487419
